FRS2
Homo sapiens, miEAA, NPInter mature

microRNAs (117):
- hsa-miR-129-2-3p
- hsa-miR-4251
- hsa-miR-3065-3p
- hsa-miR-3121-3p
- hsa-miR-376c-3p
- hsa-miR-16-1-3p
- hsa-miR-516a-3p
- hsa-miR-302d-3p
- hsa-miR-767-3p
- hsa-miR-106a-3p
- hsa-miR-374b-3p
- hsa-miR-1911-3p
- hsa-miR-335-3p
- hsa-miR-1197
- hsa-miR-149-3p
- hsa-miR-520b-3p
- hsa-miR-25-3p
- hsa-miR-3171
- hsa-miR-520f-3p
- hsa-miR-888-3p
- hsa-miR-641
- hsa-miR-302c-3p
- hsa-miR-363-3p
- hsa-miR-302b-3p
- hsa-miR-10b-3p
- hsa-miR-1224-3p
- hsa-miR-577
- hsa-miR-548c-3p
- hsa-miR-1178-3p
- hsa-miR-381-3p
- hsa-miR-200c-3p
- hsa-miR-302e
- hsa-miR-20a-3p
- hsa-miR-497-3p
- hsa-miR-1261
- hsa-miR-300
- hsa-miR-625-3p
- hsa-miR-454-3p
- hsa-miR-493-3p
- hsa-miR-15b-3p
- hsa-miR-302a-3p
- hsa-miR-526b-3p
- hsa-miR-18b-3p
- hsa-miR-373-3p
- hsa-miR-18a-3p
- hsa-miR-519a-3p
- hsa-miR-218-1-3p
- hsa-miR-3143
- hsa-miR-424-3p
- hsa-miR-548f-3p
- hsa-miR-518a-3p
- hsa-miR-367-3p
- hsa-miR-603
- hsa-miR-519c-3p
- hsa-miR-3163
- hsa-miR-3148
- hsa-miR-92b-3p
- hsa-miR-145-3p
- hsa-miR-371a-3p
- hsa-miR-1258
- hsa-miR-520c-3p
- hsa-miR-548e-3p
- hsa-miR-562
- hsa-miR-593-3p
- hsa-miR-527
- hsa-miR-21-3p
- hsa-miR-202-3p
- hsa-miR-1270
- hsa-miR-372-3p
- hsa-miR-93-3p
- hsa-miR-550a-3p
- hsa-miR-519b-3p
- hsa-miR-580-3p
- hsa-miR-520e-3p
- hsa-miR-340-3p
- hsa-miR-3133
- hsa-miR-545-3p
- hsa-miR-3185
- hsa-miR-19a-3p
- hsa-miR-448
- hsa-miR-520a-3p
- hsa-miR-1299
- hsa-miR-106b-3p
- hsa-miR-374a-3p
- hsa-miR-144-3p
- hsa-miR-15a-3p
- hsa-miR-19b-1-5p
- hsa-miR-4311
- hsa-miR-4273
- hsa-miR-7-2-3p
- hsa-miR-92a-1-5p
- hsa-miR-516b-3p
- hsa-miR-520d-3p
- hsa-miR-4255
- hsa-miR-1202
- hsa-miR-524-3p
- hsa-miR-620
- hsa-miR-6838-5p
- hsa-miR-17-3p
- hsa-miR-452-3p
- hsa-miR-129-1-3p
- hsa-miR-32-3p
- hsa-miR-4735-3p
- hsa-miR-532-3p
- hsa-miR-183-3p
- hsa-miR-488-3p
- hsa-miR-570-3p
- hsa-miR-124-3p
- hsa-miR-483-3p
- hsa-miR-548x-3p
- hsa-miR-630
- hsa-miR-196a-3p
- hsa-miR-548a-3p
- hsa-miR-20b-3p
- hsa-miR-195-3p
- hsa-miR-519d-3p
- hsa-miR-3149
